# TC71_BONE

Organism: Homo sapiens
Source: Harmonizome dataset CCLE Cell Line Proteomics
Set type: cell line
Association: gene-cell line associations by differential expression of genes across cell lines
Measurement: protein expression by mass spectrometry

Ewing Sarcoma cell line (Cancer Cell Line Encyclopedia)

Genes (301):
RSRC1, SLC30A7, SENP8, TMEM9, FERRY3, SLC25A16, TRAF3IP3, MICALL2, CALU, CNTLN, CHMP3, SEC14L2, SLC29A1, C5orf22, NFKBIA, CA8, SLC35A3, GNPNAT1, SERPINA1, DCLK3, SSBP3, CNIH4, SLC25A15, ECHDC3, AREG,
POM121C, ADGRL2, TINF2, MAGEA8, JAG2, RHBDF1, XPO4, TTC12, PGK2, ESYT2, CLN8, QPCTL, RABEP1, SUMF1, ARHGAP45, OAF, SLC25A40, GLTP, TMEM11, RHOG, STIM2, CDK5RAP3, GLOD4, MRPL23, WWOX,
PRUNE2, PGRMC2, APBB1IP, GLIPR2, NAPA, SPIRE1, BAIAP2L1, CCNA2, MALSU1, AP1M1, MOB3A, CCM2, EIF6, SRF, GTF3C2, SHROOM3, RNPC3, A1CF, MAN2A2, UFD1, PLEKHG3, GORASP1, RTKN, STX3, NDUFB5,
MRPL38, ZMAT5, TCF25, TWNK, CPSF4, DAG1, BUD23, DYNC1I2, NID2, CPQ, DDT, KRT84, AKAP13, DNM2, EMC7, SLC5A3, TTC14, DCK, DNAJC6, MPC1, IPO4, TNC, RIOX2, C8orf33, SNX13,
CYP2S1, BLMH, RRM1, RBM38, MAGT1, APBA3, NFYA, GLA, DHX29, DLG1, SPTAN1, SPTBN1, SCEL, SNX33, GCDH, SYNPO, TNS4, DAAM1, WDR13, DXO, SPRY2, MIER2, RPP14, LRRFIP2, RYBP,
PDCD6, F2R, MARCHF6, PKP2, CERT1, MAPK14, TNFRSF21, MRPL34, FLI1, MGAT1, CA2, TCIRG1, STRN, CSNK1A1, AGL, MYL9, HOGA1, PCDHGC4, GAS7, IARS1, MON1B, SLC52A1, NEDD4L, RBMX2, GDI2,
EIF1AD, SLC38A12, LRP12, RPL30, NPTN, SMIM7, ARF6, MNAT1, CETN2, DCTN1, OTX2, TRIM37, PARN, LARP7, ZRSR2, GBP4, ZNF800, SIPA1L3, PARP10, FAM133A, POSTN, XRCC6, WDR43, SERPINB1, UPF3A,
SESN2, NMRAL1, ARSL, RPS27L, SEMA3C, APOA1, TSSC4, CTSV, MOXD1, PLAU, FECH, ORMDL2, HLA-DMB, KDM5C, MAN2B2, AFG2A, AGPAT4, GLYR1, APOH, IMMT, SMNDC1, TUB, TIMCC, CTSL, VAT1L,
ICOSLG, AKT3, DNAJC25, TLE4, PNKD, SLC38A2, LAGE3, ITGB1, FLNA, MBOAT1, MPC2, PTPA, RECQL, MPZL1, API5, THBD, ZNF177, RAB5B, PLCH1, RANBP3, ADIRF, ANXA6, FBRSL1, AP3B1, COPZ2,
SLC16A3, ACOT4, GSTZ1, PLS1, ANKLE2, RBSN, PDP1, DUS1L, ABHD17B, RFC1, CLCN7, DHX40, TBCC, CRYAB, WDR89, RPS16, TGOLN2, EGFR, PIMREG, DIAPH1, KLC3, NSDHL, STIP1, CTSH, DEGS1,
MPST, DSG2, KRT17, OPTN, IGF2BP1, CLCC1, CAB39, MRE11, RPS6KB2, GET3, PIGA, R3HDM4, ARHGAP27, QSOX1, UQCRFS1, ISOC2, LRRC7, ANAPC7, LEMD3, PPIL1, PHLDA1, TXNL4A, LLGL1, ITGB5, PSMB5,
RGN, EEF1A2, CADM1, RALGPS2, ZFAND6, LMO7, SCN11A, PIAS4, DNAJC14, ANKS1B, MACF1, STEAP3, ARPC4, KIF2A, POLR2M, VSNL1, RAB4B, ELMO3, PNN, GGCX, VEGFA, TIGAR, DYNC1I1, IFI30, CLTB,
SLBP

Link: https://depmap.org/portal/cell_line/TC71_BONE
